Organism: Mus musculus (genes given as human orthologs)
Source: Harmonizome dataset MPO Gene-Phenotype Associations
Set type: phenotype
Association: gene-phenotype associations from phenotyping studies of knockout mice
Measurement: association by various assays depending on phenotype

Genes (30):
- FLT3 (fms related receptor tyrosine kinase 3)
- PGM3 (phosphoglucomutase 3)
- CDH17 (cadherin 17)
- FBXO7 (F-box protein 7)
- FNIP1 (folliculin interacting protein 1)
- ESR2 (estrogen receptor 2)
- ETS1 (ETS proto-oncogene 1, transcription factor)
- IL2 (interleukin 2)
- IGLL1 (immunoglobulin lambda like polypeptide 1)
- FES (FES proto-oncogene, tyrosine kinase)
- CD72 (CD72 molecule)
- BTK (Bruton tyrosine kinase)
- TSHR (thyroid stimulating hormone receptor)
- TNFRSF11B (TNF receptor superfamily member 11b)
- KMT2A (lysine methyltransferase 2A)
- IGHM (immunoglobulin heavy constant mu)
- RAG1 (recombination activating 1)
- CD79B (CD79b molecule)
- PLCG2 (phospholipase C gamma 2)
- PIK3R1 (phosphoinositide-3-kinase regulatory subunit 1)
- DCK (deoxycytidine kinase)
- BLNK (B cell linker)
- CYLD (CYLD lysine 63 deubiquitinase)
- TAC4 (tachykinin precursor 4)
- DCLRE1C (DNA cross-link repair 1C)
- TP53 (tumor protein p53)
- CD79A (CD79a molecule)
- NFKBIA (NFKB inhibitor alpha)
- IKZF1 (IKAROS family zinc finger 1)
- RAD50 (RAD50 double strand break repair protein)

Set: increased pro-b cell number
greater number of the progenitor cells of the B cell lineage, with some lineage specific activity such as early stages of recombination of B cell receptor genes, but are not yet fully committed to the B cell lineage until the expression of PAX5 occurs (Mammalian Phenotype Ontology, MP_0008186)
Link: http://www.informatics.jax.org/searches/Phat.cgi?id=MP:0008186
